Organism: Homo sapiens
Source: miEAA, NPInter mature

microRNAs (1):
hsa-miR-106a-3p

microRNA set: RP4-612B15.3
